Organism: Homo sapiens
Source: Enrichr library Reactome Pathways 2024
Set type: genes taking part in a curated pathway
Resource: https://reactome.org/download-data

Genes (28):
TRL-TAG1-1, TRP-TGG1-1, TRS-CGA1-1, TRD-GTC1-1, TRG-GCC1-1, TRM-CAT1-1, TRV-AAC1-1, TRR-CCG1-1, TRV-TAC1-1, TRH-GTG1-1, ELAC2, TRA-AGC1-1, TRE-TTC1-1, TRI-TAT1-1, TRS-GCT1-1, TRG-CCC1-1, TRR-ACG1-1, TRV-CAC1-1, TRK-TTT3-1, TRP-AGG1-1, TRE-CTC1-1, TRQ-CTG1-1, TRA-TGC1-1, DICER1, TRL-CAG1,
TRK-TTT1-1, ANG, TRA-CGC1-1

Gene set: tRNA-derived Small RNA (tsRNA Or tRNA-related Fragment, tRF) Biogenesis
